# WP73 G Protein Signaling Pathways

Organism: Rattus norvegicus
Source: miEAA, miRWalk Pathways mature

microRNAs (5):
rno-miR-1-3p, rno-miR-26b-5p, rno-miR-290, rno-miR-499-5p, rno-miR-543-5p
